positive regulation of muscle hyperplasia
Homo sapiens, Gene Ontology annotations

Any process that activates or increases the frequency, rate or extent of muscle hyperplasia.

Identifier: GO:0014739
Parent terms: is a regulation of muscle hyperplasia; is a positive regulation of muscle adaptation
Regulates: positively regulates muscle hyperplasia
Aspect: biological process
Evidence codes: IDA direct assay

Genes annotated directly (1):
- MIR17HG (miR-17-92a-1 cluster host gene): involved in, IDA (occurs in neonate stage; occurs in cardiac muscle tissue) PMID:23271053
